Organism: Homo sapiens
Source: Human Reference Atlas ASCT+B tables
Organ: spleen
References: https://doi.org/10.1016/j.bbi.2018.12.009; https://doi.org/10.3389/fimmu.2017.01712; https://doi.org/10.3390/ijms18061216

Protein markers (5):
DBH+, TH+, PGP9.5+, S100+, TH

Cell type: Catecholaminergic Neuron, spleen
Located in: Sympathetic nerves; Inner PALS
